# CRF2 (AT4G23750)

Organism: Arabidopsis thaliana
Source: AGRIS AtRegNet

Unconfirmed direct targets, PMID 23825216 (1):
HAK5
